Organism: Rattus norvegicus
Source: Gene Ontology annotations
Aspect: biological process
Evidence codes: ISO sequence orthology

Genes annotated directly (1):
- Plxna4 (plexin A4): acts upstream of or within, ISO

Further genes annotated to more specific terms (3):
- Robo1 (roundabout guidance receptor 1)
- Robo2 (roundabout guidance receptor 2)
- Slit2 (slit guidance ligand 2)

GO term: regulation of negative chemotaxis
Any process that modulates the frequency, rate or extent of the directed movement of a motile cell or organism towards a lower concentration in a concentration gradient of a specific chemical.
Identifier: GO:0050923
Parent terms: is a regulation of chemotaxis
Regulates: regulates negative chemotaxis
Child terms with annotated genes: positive regulation of negative chemotaxis (1); negative regulation of negative chemotaxis (2)
